Relations of Homo sapiens TUSC1 in curated interaction databases, through Pathway Commons

TUSC1 interacts with EIF3D (BioGRID) [PMID 33961781]; ELAVL1 (BioGRID) [PMID 19322201]; GEMIN7 (BioGRID) [PMID 24981860]; GGPS1 (IntAct/BioGRID) [PMID 26186194, 28514442, 33961781]; PRMT1 (BioGRID) [PMID 34728620]; PSMA3 (BioGRID) [PMID 30009671]; SMN1 (IntAct/BioGRID) [PMID 24981860]; SMN2 (IntAct/BioGRID) [PMID 24981860]; TACC3 (BioGRID) [PMID 33961781].